Gene set: MC116
Species: Homo sapiens
Database: Harmonizome dataset CCLE Cell Line Gene Mutation Profiles
Set type: cell line
Association: gene-cell line associations by mutation of gene in cell line
Measurement: gene mutation by hybrid capture sequencing

Genes (100):
- AAK1 (AP2 associated kinase 1)
- ADAM17 (ADAM metallopeptidase domain 17)
- ADAM28 (ADAM metallopeptidase domain 28)
- AKAP12 (A-kinase anchoring protein 12)
- ALPK1 (alpha kinase 1)
- ALPK2 (alpha kinase 2)
- BCL6 (BCL6 transcription repressor)
- BCL9 (BCL9 transcription coactivator)
- BCR (BCR activator of RhoGEF and GTPase)
- BMP4 (bone morphogenetic protein 4)
- BRSK2 (BR serine/threonine kinase 2)
- BTG1 (BTG anti-proliferation factor 1)
- CACNB2 (calcium voltage-gated channel auxiliary subunit beta 2)
- CCND3 (cyclin D3)
- CDK11B (cyclin dependent kinase 11B)
- CDKL2 (cyclin dependent kinase like 2)
- CEP43 (centrosomal protein 43)
- CHD1 (chromodomain helicase DNA binding protein 1)
- CHN1 (chimerin 1)
- CLTCL1 (clathrin heavy chain like 1)
- COL14A1 (collagen type XIV alpha 1 chain)
- COQ8A (coenzyme Q8A)
- CSNK1G3 (casein kinase 1 gamma 3)
- CTBP2 (C-terminal binding protein 2)
- CXCR4 (C-X-C motif chemokine receptor 4)
- DACH1 (dachshund family transcription factor 1)
- DDR2 (discoidin domain receptor tyrosine kinase 2)
- DYRK1A (dual specificity tyrosine phosphorylation regulated kinase 1A)
- EIF4E (eukaryotic translation initiation factor 4E)
- EPHA5 (EPH receptor A5)
- EPHA6 (EPH receptor A6)
- ERBB3 (erb-b2 receptor tyrosine kinase 3)
- ETV1 (ETS variant transcription factor 1)
- FASN (fatty acid synthase)
- FGFR3 (fibroblast growth factor receptor 3)
- FN1 (fibronectin 1)
- GOPC (golgi associated PDZ and coiled-coil motif containing)
- GPC3 (glypican 3)
- GRIA3 (glutamate ionotropic receptor AMPA type subunit 3)
- GRIK1 (glutamate ionotropic receptor kainate type subunit 1)
- GRIN2A (glutamate ionotropic receptor NMDA type subunit 2A)
- GUCY1A2 (guanylate cyclase 1 soluble subunit alpha 2)
- HIF1A (hypoxia inducible factor 1 subunit alpha)
- HNF1A (HNF1 homeobox A)
- IL1RAP (interleukin 1 receptor accessory protein)
- ILK (integrin linked kinase)
- ITPR2 (inositol 1,4,5-trisphosphate receptor type 2)
- JAK2 (Janus kinase 2)
- KLK7 (kallikrein related peptidase 7)
- LETM2 (leucine zipper and EF-hand containing transmembrane protein 2)
- LRP1B (LDL receptor related protein 1B)
- LRRC7 (leucine rich repeat containing 7)
- MAF (MAF bZIP transcription factor)
- MAML2 (mastermind like transcriptional coactivator 2)
- MAML3 (mastermind like transcriptional coactivator 3)
- MAP2K1 (mitogen-activated protein kinase kinase 1)
- MAP3K1 (mitogen-activated protein kinase kinase kinase 1)
- MAP3K14 (mitogen-activated protein kinase kinase kinase 14)
- MARK1 (microtubule affinity regulating kinase 1)
- MECOM (MDS1 and EVI1 complex locus)
- MET (MET proto-oncogene, receptor tyrosine kinase)
- MSH3 (mutS homolog 3)
- NCAM1 (neural cell adhesion molecule 1)
- NEK2 (NIMA related kinase 2)
- NEK3 (NIMA related kinase 3)
- NFATC1 (nuclear factor of activated T cells 1)
- NPR1 (natriuretic peptide receptor 1)
- NR1H2 (nuclear receptor subfamily 1 group H member 2)
- NUMA1 (nuclear mitotic apparatus protein 1)
- NUP214 (nucleoporin 214)
- PAPPA (pappalysin 1)
- PAWR (pro-apoptotic WT1 regulator)
- PAX3 (paired box 3)
- PAXIP1 (PAX interacting protein 1)
- PIK3C2G (phosphatidylinositol-4-phosphate 3-kinase catalytic subunit type 2 gamma)
- PIKFYVE (phosphoinositide kinase, FYVE-type zinc finger containing)
- PMS1 (PMS1 homolog 1, mismatch repair system component)
- PREX2 (phosphatidylinositol-3,4,5-trisphosphate dependent Rac exchange factor 2)
- PRKCB (protein kinase C beta)
- PRKDC (protein kinase, DNA-activated, catalytic subunit)
- PTEN (phosphatase and tensin homolog)
- RAD50 (RAD50 double strand break repair protein)
- RAPGEF2 (Rap guanine nucleotide exchange factor 2)
- RECQL4 (RecQ like helicase 4)
- ROBO2 (roundabout guidance receptor 2)
- RPS6KA5 (ribosomal protein S6 kinase A5)
- RPS6KL1 (ribosomal protein S6 kinase like 1)
- SMARCA4 (SWI/SNF related BAF chromatin remodeling complex subunit ATPase 4)
- SMG1 (SMG1 nonsense mediated mRNA decay associated PI3K related kinase)
- SPRY2 (sprouty RTK signaling antagonist 2)
- STK17A (serine/threonine kinase 17a)
- STK31 (serine/threonine kinase 31)
- TLK1 (tousled like kinase 1)
- TP53 (tumor protein p53)
- TP63 (tumor protein p63)
- TRIM33 (tripartite motif containing 33)
- TRPS1 (transcriptional repressor GATA binding 1)
- TTBK1 (tau tubulin kinase 1)
- TTN (titin)
- VEGFC (vascular endothelial growth factor C)
